# PD069127

Organism: Homo sapiens
Source: Probes & Drugs

Targets (4):
- HTR1A (5-hydroxytryptamine receptor 1A): biochemical pActivity 7.82
- HTR2C (5-hydroxytryptamine receptor 2C): biochemical pActivity 5.98
- HTR2A (5-hydroxytryptamine receptor 2A): biochemical pActivity 5.98
- HTR2B (5-hydroxytryptamine receptor 2B): biochemical pActivity 5.98
